# holocytochrome-c synthase activity

Organism: Schizosaccharomyces pombe
Source: Gene Ontology annotations
Aspect: molecular function
Evidence codes: IBA biological aspect of ancestor; IEA electronic annotation; ISS sequence or structural similarity

Catalysis of the reaction: holocytochrome c = apocytochrome c + heme.

Genes annotated directly (2):
- cyt2 (cytochrome c1 heme lyase): enables, IEA; ISS; IBA
- cyc3 (cytochrome c heme lyase): enables, IEA; ISS; IBA

Identifier: GO:0004408
Parent terms: is a carbon-sulfur lyase activity; is a catalytic activity, acting on a protein
